# MP:0005478 decreased circulating thyroxine level

Organism: Mus musculus
Source: Enrichr library MGI Mammalian Phenotype 2017
Set type: genes associated with a phenotype

Genes (28):
Sirt1, Ciao2a, Tg, Duox2, Pomc, Med1, Thrb, Trhr, Dmgdh, Slc16a2, Ttr, Cxcr2, Ghr, Tshr, Ap1g1, Lhx3, Akt1, B4galt1, Ncor1, Oat, Thra, Pdyn, Crym, Trh, Trmt2a,
Runx2, Pax8, Dio3
